Cell type: Microglial cells, Brain
Species: Homo sapiens
Database: ScType database
Tissue: Brain

Expressed markers (26):
ADGRE1 ADORA3 ADRB2 AIF1 BHLHE41 BIN1 C1QA CCL4 CD40 CD68 CX3CR1 ISYNA1 ITGAM KLF2 NAV3 NOS2 P2RY12 PTPRC RHOB SALL1 SIGLEC8 SLC1A3 SPRY1 TAL1 TMEM119
TNF
